# single-organism metabolic process (part 1 of 2)

Organism: Homo sapiens
Source: Harmonizome dataset GO Biological Process Annotations 2015
Set type: biological process

A metabolic process - chemical reactions and pathways, including anabolism and catabolism, by which living organisms transform chemical substances - which involves a single organism. (Gene Ontology, GO_0044710)

Genes (4044):
A2M, A3GALT2, A4GALT, A4GNT, AAAS, AACS, AADAT, AANAT, AARS1, AARS2, AASDH, AASDHPPT, AASS, ABAT, ABCA1, ABCA2, ABCA4, ABCB1, ABCB11, ABCB4, ABCB7, ABCC1, ABCC3, ABCC4, ABCC5,
ABCC8, ABCD1, ABCD2, ABCD3, ABCD4, ABCG1, ABCG2, ABCG5, ABCG8, ABHD10, ABHD12, ABHD3, ABHD4, ABHD5, ABHD6, ABL1, ABO, ABRAXAS1, ACAA1, ACAA2, ACACA, ACACB, ACAD10, ACAD11, ACAD8,
ACAD9, ACADL, ACADM, ACADS, ACADSB, ACADVL, ACAT1, ACAT2, ACBD3, ACBD5, ACD, ACE, ACE2, ACER1, ACER2, ACER3, ACHE, ACIN1, ACKR3, ACLY, ACMSD, ACO1, ACO2, ACOD1, ACOT1,
ACOT11, ACOT12, ACOT2, ACOT4, ACOT7, ACOT8, ACOX1, ACOX2, ACOX3, ACOXL, ACP3, ACP5, ACP6, ACSBG1, ACSBG2, ACSF2, ACSF3, ACSL1, ACSL3, ACSL4, ACSL5, ACSL6, ACSM1, ACSM2A, ACSM2B,
ACSM3, ACSM4, ACSM5, ACSM6, ACSS1, ACSS2, ACTL6A, ACTR5, ACTR8, ACVR1, ACVR1B, ACVR1C, ACVR2A, ACVR2B, ACVRL1, ACY1, ACY3, ADA, ADA2, ADAM10, ADAM15, ADAM17, ADAM9, ADAMTS13, ADAMTS14,
ADAMTS2, ADAMTS3, ADAMTS5, ADAMTS7, ADAMTSL1, ADAMTSL4, ADCY1, ADCY10, ADCY2, ADCY3, ADCY4, ADCY5, ADCY6, ADCY7, ADCY8, ADCY9, ADCYAP1, ADGRF5, ADH1A, ADH1B, ADH1C, ADH4, ADH5, ADH6, ADH7,
ADHFE1, ADI1, ADIPOQ, ADIPOR1, ADIPOR2, ADK, ADM, ADO, ADORA1, ADORA2A, ADORA2B, ADPGK, ADRA2A, ADRA2B, ADRA2C, ADRB1, ADRB3, ADSL, ADSS1, ADSS2, AFMID, AFP, AGK, AGL, AGMAT,
AGMO, AGO1, AGO2, AGO3, AGO4, AGPAT1, AGPAT2, AGPAT3, AGPAT4, AGPAT5, AGPS, AGRN, AGT, AGXT, AGXT2, AHCY, AHCYL1, AHCYL2, AICDA, AIFM1, AIFM2, AIFM3, AIMP1, AIMP2, AJUBA,
AK1, AK2, AK3, AK5, AK6, AK7, AK8, AK9, AKAP5, AKAP8, AKR1A1, AKR1B1, AKR1B10, AKR1B15, AKR1C1, AKR1C2, AKR1C3, AKR1C4, AKR1D1, AKR1E2, AKR7A2, AKR7A3, AKT1, AKT2, ALAD,
ALAS1, ALAS2, ALB, ALDH16A1, ALDH18A1, ALDH1A1, ALDH1A2, ALDH1A3, ALDH1B1, ALDH1L1, ALDH1L2, ALDH2, ALDH3A1, ALDH3A2, ALDH3B1, ALDH3B2, ALDH4A1, ALDH5A1, ALDH6A1, ALDH7A1, ALDH8A1, ALDH9A1, ALDOA, ALDOB, ALDOC,
ALG1, ALG10, ALG10B, ALG11, ALG12, ALG13, ALG14, ALG1L1P, ALG2, ALG3, ALG5, ALG6, ALG8, ALG9, ALKBH1, ALKBH2, ALKBH3, ALKBH4, ALKBH5, ALKBH6, ALKBH7, ALKBH8, ALOX12, ALOX12B, ALOX15,
ALOX15B, ALOX5, ALOX5AP, ALOXE3, ALYREF, AMACR, AMBP, AMD1, AMDHD1, AMDHD2, AMHR2, AMN, AMPD1, AMPD2, AMPD3, AMT, AMY2A, ANG, ANGPT1, ANGPTL3, ANGPTL4, ANGPTL8, ANKRD1, AOAH, AOC1,
AOC2, AOC3, AOPEP, AOX1, AP3D1, AP5S1, AP5Z1, APBB1, APC, APEX1, APEX2, APIP, APLF, APLP2, APOA1, APOA2, APOA5, APOB, APOBEC1, APOBEC2, APOBEC3C, APOBEC3F, APOBEC3G, APOBEC3H, APOBR,
APOC1, APOC2, APOC3, APOC4, APOD, APOE, APOF, APOH, APOL1, APOL2, APOL4, APOL5, APP, APRT, APTX, AQP1, ARF1, ARF3, ARF4, ARG1, ARG2, ARHGEF6, ARID4A, ARID4B, ARL1,
ARRB1, ARRB2, ARSA, ARSB, ARSD, ARSF, ARSG, ARSH, ARSI, ARSJ, ARSK, ARSL, ART1, ART3, ART4, ART5, ARV1, AS3MT, ASAH1, ASAH2, ASF1A, ASH1L, ASH2L, ASIP, ASL,
ASMT, ASNS, ASNSD1, ASPA, ASPDH, ASPG, ASPH, ASPHD1, ASPHD2, ASRGL1, ASS1, ASTE1, ASXL1, ATF1, ATF2, ATF3, ATF4, ATG10, ATG12, ATG14, ATG2A, ATG2B, ATG3, ATG4A, ATG4B,
ATG4C, ATG4D, ATG5, ATG7, ATG9A, ATIC, ATM, ATN1, ATP23, ATP2B2, ATP5F1A, ATP5F1B, ATP5F1C, ATP5F1D, ATP5F1E, ATP5IF1, ATP5MC1, ATP5MC2, ATP5MC3, ATP5ME, ATP5MF, ATP5MG, ATP5MGL, ATP5PB, ATP5PD,
ATP5PF, ATP5PO, ATP6V0A1, ATP6V0A2, ATP6V0A4, ATP6V1A, ATP6V1B1, ATP6V1B2, ATP7A, ATP8B1, ATR, ATRIP, ATRX, ATXN3, ATXN3L, ATXN7, ATXN7L3, AUH, AURKA, AURKAIP1, AURKB, AURKC, AVP, AWAT1, AWAT2,
AXIN2, AZIN1, AZIN2, B3GALNT1, B3GALNT2, B3GALT1, B3GALT2, B3GALT4, B3GALT5, B3GALT6, B3GAT1, B3GAT2, B3GAT3, B3GLCT, B3GNT1, B3GNT2, B3GNT3, B3GNT4, B3GNT5, B3GNT6, B3GNT7, B3GNT8, B3GNT9, B4GALNT1, B4GALNT2,
B4GALT1, B4GALT2, B4GALT3, B4GALT4, B4GALT5, B4GALT6, B4GALT7, BAAT, BABAM1, BABAM2, BACH1, BAD, BAP1, BARD1, BATF, BAX, BAZ1B, BAZ2A, BBOX1, BCAN, BCAT1, BCAT2, BCCIP, BCHE, BCKDHA,
BCKDHB, BCKDK, BCL2, BCO1, BCO2, BCOR, BDH1, BDH2, BDNF, BECN1, BGN, BHMT, BHMT2, BLM, BLOC1S1, BLVRA, BLVRB, BMP1, BMP2, BMPR1A, BMPR1B, BMPR2, BNIP3, BPGM, BPHL,
BPNT1, BPNT2, BRAF, BRAP, BRCA1, BRCA2, BRCC3, BRD1, BRD4, BRD8, BRIP1, BRMS1, BRMS1L, BRPF1, BRPF3, BRS3, BSCL2, BSG, BTD, BTG2, BTN2A1, BUB1B, C1GALT1, C1GALT1C1, C1QA,
C1QB, C1QBP, C1QC, C1R, C1RL, C1S, C2, C3, C4BPA, C4BPB, C5, C5orf63, C6, C7, C8A, C8B, C8G, C9, CA1, CA12, CA13, CA14, CA2, CA3, CA4,
CA5A, CA5B, CA6, CA7, CA8, CA9, CAB39, CACNA1A, CACNA1C, CACNA1D, CACNA1E, CACNA1H, CACNA2D2, CACNB4, CAD, CALCR, CALCRL, CALR, CAMKK2, CANX, CARD11, CARM1, CARMIL1, CARNS1, CARS1,
CARS2, CASK, CASS4, CAT, CAV1, CAV3, CBLIF, CBR1, CBR3, CBR4, CBX8, CCDC126, CCL11, CCL2, CCL3, CCL5, CCM2, CCN2, CCNB1, CCNB1IP1, CCNH, CCNO, CCR5, CCS, CD24,
CD320, CD36, CD40LG, CD44, CD46, CD52, CD55, CD74, CD81, CDA, CDC14B, CDC23, CDC27, CDC42EP5, CDC45, CDC5L, CDC7, CDC73, CDCA5, CDIPT, CDK1, CDK2, CDK7, CDK9, CDO1,
CDS1, CDS2, CDYL, CEBPA, CELA3A, CELA3B, CEMIP, CEP164, CEPT1, CERK, CERS1, CERS2, CERS3, CERS4, CERS5, CERS6, CERT1, CETN2, CETP, CFB, CFD, CFH, CFHR1, CFHR5, CFI,
CFP, CFTR, CGAS, CH25H, CHAF1A, CHAF1B, CHAT, CHCHD1, CHCHD10, CHCHD4, CHCHD5, CHD1L, CHD5, CHD9, CHDH, CHEK1, CHEK2, CHKA, CHKB, CHMP1A, CHP1, CHPF, CHPF2, CHPT1, CHRM3,
CHRNA4, CHST1, CHST10, CHST11, CHST12, CHST13, CHST14, CHST15, CHST2, CHST3, CHST5, CHST6, CHST7, CHST8, CHST9, CHSY1, CHSY3, CHTF18, CIAO1, CIAO2B, CIAO3, CIAPIN1, CIB1, CIDEA, CINP,
CISD2, CIT, CITED1, CKB, CKM, CKMT2, CLASP2, CLIC2, CLN3, CLN5, CLN6, CLN8, CLOCK, CLPS, CLPSL1, CLPSL2, CLSPN, CLTC, CLU, CMAS, CMPK1, CMPK2, CNBP, CNDP2, CNEP1R1,
CNOT12, CNP, CNTLN, CNTN2, COASY, COG2, COG3, COG6, COG7, COL10A1, COL11A1, COL11A2, COL12A1, COL13A1, COL14A1, COL15A1, COL16A1, COL17A1, COL18A1, COL19A1, COL1A1, COL1A2, COL23A1, COL25A1, COL26A1,
COL2A1, COL3A1, COL4A1, COL4A2, COL4A3, COL4A4, COL4A5, COL4A6, COL5A1, COL5A2, COL5A3, COL6A1, COL6A2, COL6A3, COL6A5, COL6A6, COL7A1, COL8A1, COL8A2, COL9A1, COL9A2, COL9A3, COLQ, COMT, COPRS,
COQ2, COQ3, COQ4, COQ5, COQ6, COQ7, COQ8A, COQ9, COX10, COX15, COX19, COX4I1, COX4I2, COX5A, COX5B, COX6A1, COX6B1, COX6C, COX7A2L, COX7B, COX7C, COX8A, COXFA4, CP, CPA4,
CPNE1, CPNE3, CPNE6, CPNE7, CPOX, CPS1, CPT1A, CPT1B, CPT1C, CPT2, CR1, CR2, CRABP2, CRAT, CREB1, CREBBP, CREG1, CREG2, CREM, CRH, CRKL, CRLS1, CRMP1, CROT, CRP,
CRPPA, CRTAP, CRTC2, CRY1, CRY2, CRYAB, CRYL1, CRYM, CRYZ, CRYZL1, CS, CSAD, CSF1R, CSGALNACT1, CSGALNACT2, CSNK1D, CSNK1G2, CSPG4, CSPG5, CTBP1, CTBP2, CTBS, CTC1, CTCFL, CTH,
CTNS, CTPS1, CTPS2, CTR9, CTRB2, CTSA, CTSB, CTSD, CTSH, CTSK, CTSL, CTSS, CUBN, CUL4A, CUL4B, CWH43, CXCL8, CXCR1, CXCR2, CXXC1, CYB561, CYB561A3, CYB561D1, CYB561D2, CYB5A,
CYB5B, CYB5R1, CYB5R2, CYB5R3, CYB5R4, CYB5R5, CYBA, CYBB, CYBRD1, CYC1, CYCS, CYGB, CYP11A1, CYP11B1, CYP11B2, CYP17A1, CYP19A1, CYP1A1, CYP1A2, CYP1B1, CYP20A1, CYP21A2, CYP24A1, CYP26A1, CYP26B1,
CYP26C1, CYP27A1, CYP27B1, CYP27C1, CYP2A13, CYP2A6, CYP2A7, CYP2B6, CYP2C18, CYP2C19, CYP2C8, CYP2C9, CYP2D6, CYP2E1, CYP2F1, CYP2J2, CYP2R1, CYP2S1, CYP2U1, CYP2W1, CYP39A1, CYP3A4, CYP3A43, CYP3A5, CYP3A7,
CYP46A1, CYP4A11, CYP4A22, CYP4B1, CYP4F11, CYP4F12, CYP4F2, CYP4F22, CYP4F3, CYP4F8, CYP4V2, CYP4X1, CYP4Z1, CYP51A1, CYP7A1, CYP7B1, CYP8B1, CYTL1, D2HGDH, DAD1, DAGLA, DAGLB, DALRD3, DAO, DAP3,
DARS1, DARS2, DBH, DBI, DBT, DCAF1, DCAKD, DCK, DCLRE1A, DCLRE1B, DCLRE1C, DCN, DCT, DCTD, DCTPP1, DCXR, DDAH1, DDAH2, DDB1, DDB2, DDC, DDHD1, DDHD2, DDO, DDOST,
DDT, DDX1, DECR1, DECR2, DEGS1, DEGS2, DERA, DERL3, DFFB, DGAT1, DGAT2, DGAT2L6, DGKD, DGKE, DGKK, DGUOK, DHCR24, DHCR7, DHDDS, DHDH, DHFR, DHFR2, DHODH, DHPS, DHRS1,
DHRS11, DHRS12, DHRS13, DHRS2, DHRS3, DHRS4, DHRS7, DHRS7B, DHRS7C, DHRS9, DHRSX, DHTKD1, DICER1, DIO1, DIO2, DIO3, DISP1, DKC1, DLAT, DLD, DLG1, DLG2, DLG3, DLG4, DLST,
DMAC2L, DMAP1, DMC1, DMGDH, DNA2, DNAAF10, DNAJC10, DNAJC24, DNM1, DNM2, DNMT3A, DNMT3B, DNPH1, DOHH, DOK4, DOK5, DOLK, DOLPP1, DOT1L, DPAGT1, DPEP1, DPH1, DPH2, DPH3, DPH5,
DPH6, DPH7, DPM1, DPM2, DPM3, DPY19L1, DPY19L2, DPY19L3, DPY19L4, DPY30, DPYD, DPYS, DPYSL2, DPYSL3, DPYSL4, DPYSL5, DR1, DRD2, DRD3, DSE, DSEL, DTD1, DTD2, DTL, DTX3L,
DTYMK, DUOX1, DUOX2, DUS1L, DUS2, DUS3L, DUS4L, DUSP10, DUSP19, DUSP28, DUSP3, DUSP4, DUSP6, DUSP7, DUSP9, DUT, EARS2, EBP, EBPL, ECH1, ECHDC2, ECHS1, ECI1, ECSIT, EDEM1,
EDEM2, EDEM3, EDN1, EDN2, EED, EEF1E1, EEF2, EEPD1, EGF, EGFLAM, EGFR, EGLN1, EGLN2, EGLN3, EHHADH, EHMT1, EHMT2, EID3, EIF2AK1, EIF2AK2, EIF2AK3, EIF2AK4, EIF2B1, EIF2B2, EIF2B4,
EIF5A, EIF5A2, ELAC2, ELANE, ELAPOR1, ELK1, ELK4, ELOVL1, ELOVL2, ELOVL3, ELOVL4, ELOVL5, ELOVL6, ELOVL7, ELP3, ELP4, EME1, EME2, EMSY, ENDOV, ENO1, ENO2, ENO3, ENOPH1, ENOSF1,
ENOX1, ENOX2, ENPEP, ENPP1, ENPP2, ENPP3, ENPP4, ENPP6, ENPP7, ENTPD1, ENTPD2, ENTPD3, ENTPD4, ENTPD5, ENTPD8, ENY2, EOGT, EP300, EP400, EPC1, EPC2, EPGN, EPHX2, EPRS1, EPX,
ERBB2, ERBB4, ERCC1, ERCC2, ERCC3, ERCC4, ERCC5, ERCC6, ERCC6L2, ERCC8, ERG28, ERH, ERN2, ERO1A, ERO1B, ESCO2, ESD, ESR1, ETFA, ETFB, ETFDH, ETHE1, ETNK1, ETNK2, EXO1,
EXO5, EXOSC3, EXOSC6, EXT1, EXT2, EXTL1, EXTL2, EXTL3, EYA1, EYA2, EYA3, EYA4, EZH1, EZH2, EZR, F10, F11, F12, F2, F3, F7, F8, F9, FA2H, FAAH,
FAAP100, FAAP20, FAAP24, FABP1, FABP3, FABP4, FABP5, FABP6, FADS1, FADS2, FADS3, FADS6, FAH, FAN1, FANCA, FANCB, FANCC, FANCD2, FANCE, FANCF, FANCG, FANCI, FANCL, FANCM, FAR1,
FAR2, FARS2, FARSA, FARSB, FASN, FASTKD1, FASTKD2, FASTKD3, FASTKD4, FASTKD5, FAXDC2, FBL, FBP1, FBP2, FBXO5, FBXO6, FBXO7, FCER1A, FCN1, FCN2, FCN3, FDFT1, FDPS, FDX1, FDX2,
FDXACB1, FDXR, FECH, FEN1, FFAR1, FGA, FGF10, FGF13, FGF2, FGF23, FGF8, FGFR1, FGFR3, FGL1, FH, FHIT, FHL2, FIG4, FIGNL1, FIS1, FITM1, FITM2, FKBP1A, FKRP, FKTN,
FLAD1, FMO1, FMO2, FMO3, FMO4, FMO5, FMOD, FN3K, FOLH1, FOLR1, FOS, FOXM1, FOXRED1, FOXRED2, FPGS, FPGT, FRRS1, FSHB, FTCD, FTH1, FTMT, FTO, FUCA1, FUCA2, FUNDC1,
FUNDC2, FUOM, FURIN, FUT1, FUT2, FUT3, FUT4, FUT5, FUT6, FUT7, FUT8, FUT9, FXN, FZR1, G0S2, G6PC1, G6PC2, G6PC3, G6PD, GAA, GABARAP, GABARAPL1, GABARAPL2, GAD1, GAD2,
GADD45A, GADD45GIP1, GADL1, GAL3ST1, GAL3ST3, GAL3ST4, GALC, GALE, GALK1, GALK2, GALM, GALNS, GALNT1, GALNT10, GALNT11, GALNT12, GALNT13, GALNT14, GALNT15, GALNT16, GALNT17, GALNT18, GALNT2, GALNT3, GALNT5,
GALNT6, GALNT7, GALNT8, GALNT9, GALNTL5, GALNTL6, GALT, GAMT, GANAB, GAPDH, GAPDHS, GARS1, GART, GATA6, GATB, GATC, GATM, GBA1, GBA2, GBA3, GBE1, GBGT1, GC, GCAT, GCDH,
GCG, GCGR, GCH1, GCHFR, GCK, GCKR, GCLC, GCLM, GCNT1, GCNT2, GCNT3, GCNT4, GCNT7, GCSH, GDA, GDE1, GDPD1, GDPD2, GDPD3, GDPD4, GDPD5, GDPGP1, GEN1, GFER, GFM1,
GFM2, GFOD1, GFOD2, GFPT1, GFPT2, GFUS, GGCT, GGH, GGPS1, GGT1, GGT5, GGT6, GGT7, GGTLC1, GGTLC2, GHR, GHRL, GK, GK2, GK5, GLA, GLB1, GLCE, GLDC, GLIPR1,
GLO1, GLP1R, GLRX, GLRX2, GLRX3, GLRX5, GLS, GLS2, GLUD1, GLUD2, GLUL, GLYAT, GLYR1, GM2A, GMDS, GMPPA, GMPPB, GMPR, GMPR2, GMPS, GNAS, GNB1, GNB2, GNB3, GNB4,
GNE, GNG10, GNG11, GNG12, GNG13, GNG2, GNG3, GNG4, GNG5, GNG7, GNG8, GNMT, GNPAT, GNPNAT1, GNPTG, GNS, GOLT1A, GOLT1B, GOT1, GOT1L1, GOT2, GP1BA, GP1BB, GP5, GP9,
GPAM, GPAT2, GPAT3, GPAT4, GPC1, GPC2, GPC3, GPC4, GPC5, GPC6, GPCPD1, GPD1, GPD1L, GPD2, GPER1, GPHN, GPI, GPLD1, GPR143, GPS1, GPS2, GPT, GPT2, GPX1, GPX2,
GPX3, GPX4, GPX5, GPX6, GPX7, GPX8, GRB2, GRHL1, GRHPR, GRIA1, GRK2, GRK3, GRK4, GRXCR1, GSK3A, GSK3B, GSN, GSR, GSS, GSTA1, GSTA2, GSTA3, GSTA4, GSTK1, GSTM1,
GSTM2, GSTM3, GSTM4, GSTM5, GSTO1, GSTO2, GSTP1, GSTT1, GSTZ1, GTF2H1, GTF2H3, GTF2H4, GTF2H5, GTF3C4, GUCA2B, GUCY1A1, GUCY1A2, GUCY1B1, GUCY2C, GUCY2D, GUCY2F, GUK1, GUSB, GXYLT1, GXYLT2,
GYG1, GYG2, GYS1, GYS2, H1-7, H2AC25, H2AX, H3-4, H6PD, HAAO, HACD1, HACD2, HACD3, HACD4, HACL1, HADH, HADHA, HADHB, HAL, HAO1, HAO2, HARS1, HARS2, HAS1, HAS2,
HAS3, HASPIN, HAT1, HBB, HCCS, HCFC1, HCK, HDAC1, HDAC10, HDAC11, HDAC2, HDAC3, HDAC4, HDAC5, HDAC6, HDAC7, HDAC8, HDAC9, HDC, HDLBP, HELQ, HELZ2, HEPH, HEPHL1, HERC2,
HEXA, HEXB, HGD, HGSNAT, HHIP, HHIPL1, HHIPL2, HIBADH, HIBCH, HIF1A, HIF1AN, HIGD1A, HIGD2A, HINFP, HINT1, HINT2, HIPK4, HK1, HK2, HK3, HKDC1, HLCS, HLTF, HMBS, HMGA2,
HMGCL, HMGCLL1, HMGCR, HMGCS1, HMGCS2, HMGN1, HMMR, HMOX1, HMOX2, HNF4A, HOGA1, HOPX, HORMAD1, HPD, HPDL, HPGD, HPGDS, HPRT1, HPSE, HPSE2, HPX, HR, HRAS, HS2ST1, HS3ST1,
HS3ST2, HS3ST3A1, HS3ST3B1, HS3ST4, HS3ST5, HS6ST1, HS6ST2, HS6ST3, HSD11B1, HSD11B1L, HSD11B2, HSD17B1, HSD17B10, HSD17B11, HSD17B12, HSD17B13, HSD17B14, HSD17B2, HSD17B3, HSD17B4, HSD17B6, HSD17B7, HSD17B8, HSD3B1, HSD3B2,
HSD3B7, HSDL1, HSDL2, HSF4, HSP90AA1, HSPD1, HSPG2, HTATIP2, HTR1B, HTR2B, HTR2C, HTRA2, HTT, HUS1, HUS1B, HUWE1, HYAL1, HYAL2, HYAL3, HYAL4, IAH1, IARS1, IARS2, IBA57, ID1,
IDH1, IDH2, IDH3A, IDH3B, IDH3G, IDI1, IDI2, IDNK, IDO1, IDO2, IDS, IDUA, IFI30, IGF1, IGF2, IGFBP5, IGHMBP2, IKBKG, IL17A, IL18, IL1B, IL1RN, IL31RA, IL4, IL4I1,
IL6ST, ILRUN, IMPA1, IMPA2, IMPDH1, IMPDH2, ING3, ING4, ING5, INIP, INO80, INO80B, INO80C, INO80D, INO80E, INPP1, INPP4A, INPP4B, INPP5A, INPP5B, INPP5D, INPP5E, INPP5F, INPP5J, INPP5K,
INPPL1, INS, INSIG1, INSIG2, INSR, INTS3, IP6K1, IP6K2, IP6K3, IPCEF1, IPMK, IPPK, IQGAP1, IQGAP3, IRAK1, IRAK2, IRAK4, IRF4, IRS1, IRS2, ISCU, ISYNA1, ITGAV, ITGB8, ITPA,
ITPK1, ITPKA, ITPKB, ITPKC, ITPR1, ITPR2, ITPR3, IVD, IYD, JADE1, JADE2, JADE3, JAK2, JMJD1C, JMJD6, JMY, JUN, KANSL1, KANSL2, KANSL3, KARS1, KASH5, KAT14, KAT2A, KAT2B,
KAT5, KAT6A, KAT6B, KAT7, KAT8, KCNAB1, KCNAB2, KCNB1, KCNC2, KCNE1, KCNG2, KCNH1, KCNH2, KCNH3, KCNH4, KCNH5, KCNH8, KCNJ11, KCNS3, KDM1A, KDM1B, KDM2A, KDM2B, KDM3A, KDM3B,
KDM4A, KDM4B, KDM4C, KDM4D, KDM4E, KDM5A, KDM5B, KDM5C, KDM5D, KDM6A, KDM6B, KDM7A, KDM8, KDR, KDSR, KERA, KGD4, KHK, KIAA1191, KIF22, KIN, KIT, KL, KLHDC3, KLK6,
KLKB1, KMO, KMT2A, KMT2B, KMT2C, KMT2D, KMT2E, KMT5A, KMT5B, KMT5C, KNG1, KPNB1, KRAS, KRT1, KYAT1, KYAT3, KYNU, L2HGDH, LALBA, LARGE1, LARGE2, LARS1, LARS2, LBR, LCAT,
LCLAT1, LCN12, LCN15, LCT, LDB1, LDHA, LDHAL6A, LDHAL6B, LDHB, LDHC, LDHD, LDLR, LDLRAP1, LEF1, LEO1, LEP, LEPR, LGALS13, LGMN, LGSN, LHB, LIAS, LIG1, LIG3, LIG4,
LILRB1, LIPA, LIPC, LIPE, LIPF, LIPG, LIPH, LIPI, LIPJ, LIPK, LIPM, LIPN, LIPT1, LIPT2, LMAN1, LMBRD1, LMF1, LOX, LOXL1, LOXL2, LOXL3, LOXL4, LPCAT1, LPCAT2, LPCAT3,
LPCAT4, LPGAT1, LPIN1, LPIN2, LPIN3, LPL, LPO, LRAT, LRCOL1, LRP1, LRP2, LRP5, LRP8, LRRK2, LSS, LTA4H, LTAP1, LTC4S, LUM, LYN, LYPLA1, LYPLA2, LYRM4, LYST, LYVE1,
MACROD1, MACROD2, MAD2L2, MAGI3, MAGT1, MAMDC2, MAN1A1, MAN1A2, MAN1B1, MAN1C1, MAN2A1, MAN2A2, MAN2B1, MAN2B2, MAN2C1, MANEA, MAOA, MAOB, MAP1LC3A, MAP1LC3B, MAP1LC3B2, MAP1LC3C, MAP2K1, MAP2K2, MAP2K3,
MAP2K4, MAP2K5, MAP2K6, MAP2K7, MAP3K10, MAP3K11, MAP3K12, MAP3K13, MAP3K14, MAP3K15, MAP3K19, MAP3K3, MAP3K4, MAP3K5, MAP3K7, MAP3K8, MAP4K2, MAP4K3, MAP4K4, MAPDA, MAPK1, MAPK10, MAPK11, MAPK12, MAPK13,
MAPK14, MAPK15, MAPK3, MAPK4, MAPK6, MAPK7, MAPK8, MAPK8IP2, MAPK9, MAPKAPK2, MAPKAPK3, MAPKAPK5, MARCKS, MARF1, MARK2, MARS1, MARS2, MASP1, MASP2, MAT1A, MAT2A, MAT2B, MBD3, MBD4, MBIP

Link: http://amigo.geneontology.org/amigo/term/GO:0044710
